# Hydranencephaly

Organism: Homo sapiens
Source: Harmonizome dataset DisGeNET Gene-Disease Associations
Set type: disease
Association: gene-disease associations curated from genetic association studies
Measurement: genetic association by data aggregation from genome-wide association and other genetic association studies

Genes (15):
- ARX (aristaless related homeobox)
- CEP55 (centrosomal protein 55)
- FLVCR2 (FLVCR choline and putative heme transporter 2)
- GPKOW (G-patch domain and KOW motifs)
- HSPG2 (heparan sulfate proteoglycan 2)
- NDE1 (nudE neurodevelopment protein 1)
- PHGDH (phosphoglycerate dehydrogenase)
- SDC2 (syndecan 2)
- SERPINH1 (serpin family H member 1)
- SNRPB (small nuclear ribonucleoprotein polypeptides B and B1)
- TBX15 (T-box transcription factor 15)
- TUBA1A (tubulin alpha 1a)
- TUBB2B (tubulin beta 2B class IIb)
- WDR81 (WD repeat domain 81)
- ZIC1 (Zic family zinc finger 1)

Link: https://www.disgenet.org/browser/0/1/0/C0020225
